Relations of Homo sapiens CENPH in curated interaction databases, through Pathway Commons

CENPH interacts with ABI2 (IntAct/BioGRID) [PMID 32296183]; ACOX3 (IntAct/BioGRID) [PMID 28514442, 33961781]; ACTR3 (IntAct) [PMID 32814053]; ATG16L1 (BioGRID) [PMID 37689310]; ATG2A (IntAct) [PMID 31412244]; ATXN2 (BioGRID) [PMID 29395067]; BCAR1 (BioGRID) [PMID 33001583]; BRD4 (BioGRID) [PMID 32416067]; BSPRY (IntAct/BioGRID) [PMID 28514442, 33961781]; C1orf216 (IntAct/BioGRID) [PMID 32296183]; C8orf58 (BioGRID) [PMID 32296183]; CCDC107 (IntAct/BioGRID) [PMID 28514442, 33961781]; CCDC146 (IntAct/BioGRID) [PMID 32296183]; CCDC40 (IntAct/BioGRID) [PMID 27173435, 28514442, 33961781]; CENPA (BioGRID) [PMID 15009096, 16622419]; CENPI (IntAct/BioGRID) [PMID 16622420, 24981860, 33961781]; CENPJ (IntAct/BioGRID) [PMID 26638075]; CENPK (IntAct/BioGRID) [PMID 16622420, 24981860, 25416956, 32296183, 33961781]; CENPL (IntAct/BioGRID) [PMID 24981860]; CENPM (IntAct/BioGRID) [PMID 24981860, 33961781, 35271311]; CENPN (IntAct/BioGRID) [PMID 16622419, 24981860]; CENPO (IntAct/BioGRID) [PMID 16622420, 26496610]; CENPP (IntAct/BioGRID) [PMID 16622420, 24981860]; CENPQ (IntAct/BioGRID) [PMID 24981860, 26496610]; CENPS (BioGRID) [PMID 24699063].
CENPH interacts with CENPU (IntAct/BioGRID) [PMID 16622419, 21454580, 24981860, 26496610, 28514442, 33961781]; CHAT (IntAct) [PMID 32814053]; CRYAA (BioGRID) [PMID 24453475]; DCTN2 (IntAct/BioGRID) [PMID 32296183, 34079125]; DGCR2 (BioGRID) [PMID 33961781]; DGCR8 (IntAct/BioGRID) [PMID 28514442]; DRC3 (BioGRID) [PMID 33961781]; EFNA4 (BioGRID) [PMID 33961781]; ELAVL1 (BioGRID) [PMID 19322201]; EMC1 (IntAct) [PMID 17353931]; EPHA4 (BioGRID) [PMID 33961781]; ERH (IntAct/BioGRID) [PMID 32296183]; FAM20B (BioGRID) [PMID 33961781]; FGFR3 (IntAct) [PMID 32814053]; FNDC3B (BioGRID) [PMID 33961781]; GGA1 (IntAct/BioGRID) [PMID 28514442]; GPX8 (BioGRID) [PMID 33961781]; H2AP (IntAct/BioGRID) [PMID 32296183, 33961781]; HGFAC (BioGRID) [PMID 33961781]; HRAS (IntAct) [PMID 32814053]; IFT20 (BioGRID) [PMID 29615496, 33961781]; IFT57 (IntAct/BioGRID) [PMID 26186194, 28514442, 33961781]; ING2 (IntAct/BioGRID) [PMID 28514442, 33961781]; INSYN1 (BioGRID) [PMID 33961781]; ITGB3BP (IntAct/BioGRID) [PMID 24981860].
CENPH interacts with KIF2C (BioGRID/HPRD) [PMID 11092768]; KRT27 (BioGRID) [PMID 33961781]; KRT38 (BioGRID) [PMID 33961781]; KXD1 (BioGRID) [PMID 33961781]; LMAN2 (IntAct/BioGRID) [PMID 26186194, 28514442, 33961781]; LMNB1 (IntAct/BioGRID) [PMID 32296183]; LRRC25 (BioGRID) [PMID 33961781]; LRRC55 (BioGRID) [PMID 33961781]; MAGEA9 (BioGRID) [PMID 33961781]; MAGEA9B (BioGRID) [PMID 33961781]; MESD (IntAct/BioGRID) [PMID 32296183]; MTAP (IntAct/BioGRID) [PMID 25416956]; NDC80 (IntAct/BioGRID) [PMID 15713649, 32296183, 33961781, 34079125]; NTRK1 (IntAct/BioGRID) [PMID 35384245]; NTRK2 (IntAct/BioGRID) [PMID 35384245]; NUF2 (BioGRID) [PMID 15713649]; NUP54 (IntAct/BioGRID) [PMID 32296183]; ODAD1 (BioGRID) [PMID 33961781]; ODAD3 (IntAct/BioGRID) [PMID 26186194, 28514442, 33961781]; PARM1 (BioGRID) [PMID 33961781]; PEX14 (BioGRID) [PMID 34079125]; PKD2 (BioGRID) [PMID 33961781]; PMVK (IntAct/BioGRID) [PMID 17353931]; POC1A (IntAct/BioGRID) [PMID 26638075]; PSMD11 (BioGRID) [PMID 33961781].
CENPH interacts with RASSF4 (IntAct/BioGRID) [PMID 32296183]; RASSF7 (IntAct/BioGRID) [PMID 26186194, 28514442, 33961781]; RPL13 (BioGRID) [PMID 33961781]; RPL28 (BioGRID) [PMID 33961781]; RPL3 (BioGRID) [PMID 33961781]; SCLT1 (IntAct/BioGRID) [PMID 26638075]; SLC25A31 (BioGRID) [PMID 33961781]; SPAG5 (IntAct/BioGRID) [PMID 32296183]; SPINT2 (BioGRID) [PMID 33961781]; SSX2IP (IntAct/BioGRID) [PMID 26638075]; SUGT1 (BioGRID) [PMID 22869522]; SYCE3 (IntAct/BioGRID) [PMID 28514442, 33961781]; TEKT2 (IntAct/BioGRID) [PMID 26186194, 27173435, 28514442, 33961781]; TRIM36 (BioGRID) [PMID 19232519]; UBB (BioGRID) [PMID 33961781]; VCP (BioGRID) [PMID 23383273]; ZMPSTE24 (BioGRID) [PMID 33961781]; ZNF493 (IntAct/BioGRID) [PMID 32296183]; ZSCAN12 (IntAct/BioGRID) [PMID 32296183].
CENPH is in a complex with BMI1 (CORUM) [PMID 15009096]; CBX3 (CORUM) [PMID 15009096]; CBX8 (CORUM) [PMID 15009096]; CENPA (CORUM) [PMID 15009096, 27499292]; CENPB (CORUM) [PMID 15009096, 27499292]; CENPC (IntAct/CORUM) [PMID 14681455, 15009096, 16622419, 18007590, 18097444, 27499292 and 1 more]; CENPI (IntAct/CORUM) [PMID 14681455, 15009096, 16622420, 18007590, 18097444, 27499292 and 1 more]; CENPK (IntAct/CORUM) [PMID 14681455, 15009096, 16622419, 16622420, 18007590, 18097444 and 1 more]; CENPL (IntAct/CORUM) [PMID 14681455, 15009096, 16622419, 16622420, 18007590, 18097444 and 2 more]; CENPM (IntAct/CORUM) [PMID 14681455, 15009096, 16622419, 16622420, 18007590, 18097444 and 1 more]; CENPN (IntAct/CORUM) [PMID 14681455, 16622419, 16622420, 18007590, 18097444, 27499292 and 1 more]; CENPO (IntAct/CORUM) [PMID 14681455, 15009096, 16622419, 16622420, 18007590, 18097444 and 1 more]; CENPP (IntAct/CORUM) [PMID 14681455, 16622419, 16622420, 18007590, 18097444, 36085283]; CENPQ (IntAct/CORUM) [PMID 14681455, 16622419, 16622420, 18007590, 18097444, 36085283]; CENPS (IntAct/CORUM) [PMID 14681455, 16622419, 18007590, 18097444, 36085283]; CENPT (IntAct/CORUM) [PMID 14681455, 16622419, 18007590, 18097444, 27499292, 36085283]; CENPU (IntAct/CORUM) [PMID 14681455, 15009096, 16622419, 16622420, 18007590, 18097444 and 1 more]; CENPW (IntAct) [PMID 14681455, 18007590, 18097444, 36085283]; CENPX (IntAct) [PMID 14681455, 18007590, 18097444, 36085283]; COBLL1 (CORUM) [PMID 15009096]; CUL4A (CORUM) [PMID 15009096]; DDB1 (CORUM) [PMID 15009096]; DHX38 (CORUM) [PMID 15009096]; FBL (CORUM) [PMID 15009096]; H2AC1 (CORUM) [PMID 27499292].
CENPH is in a complex with H2BC3 (CORUM) [PMID 27499292]; H4C1 (CORUM) [PMID 27499292]; H4C11 (CORUM) [PMID 27499292]; H4C12 (CORUM) [PMID 27499292]; H4C13 (CORUM) [PMID 27499292]; H4C14 (CORUM) [PMID 27499292]; H4C15 (CORUM) [PMID 27499292]; H4C16 (CORUM) [PMID 27499292]; H4C2 (CORUM) [PMID 27499292]; H4C3 (CORUM) [PMID 27499292]; H4C4 (CORUM) [PMID 27499292]; H4C5 (CORUM) [PMID 27499292]; H4C6 (CORUM) [PMID 27499292]; H4C8 (CORUM) [PMID 27499292]; H4C9 (CORUM) [PMID 27499292]; HJURP (CORUM) [PMID 27499292]; HSPA5 (CORUM) [PMID 15009096]; HSPA8 (CORUM) [PMID 15009096]; ITGB3BP (IntAct/CORUM) [PMID 14681455, 16622419, 16622420, 18007590, 18097444, 36085283]; KIF23 (CORUM) [PMID 15009096]; NUP93 (CORUM) [PMID 15009096]; PLPPR3 (CORUM) [PMID 15009096]; RACGAP1 (CORUM) [PMID 15009096]; RING1 (CORUM) [PMID 15009096]; RNF2 (CORUM) [PMID 15009096].
CENPH is in a complex with RSF1 (CORUM) [PMID 15009096, 27499292]; SHCBP1 (CORUM) [PMID 15009096]; SMARCA5 (CORUM) [PMID 15009096]; SRRT (CORUM) [PMID 15009096]; SSRP1 (CORUM) [PMID 15009096, 27499292]; SUPT16H (CORUM) [PMID 15009096, 27499292]; VIRMA (CORUM) [PMID 15009096]; WDR11 (CORUM) [PMID 15009096]; WTAP (CORUM) [PMID 15009096]; ZC3H13 (CORUM) [PMID 15009096]; ZFP91 (CORUM) [PMID 15009096].